Organism: Mus musculus
Source: Gene Ontology annotations
Aspect: biological process
Evidence codes: IBA biological aspect of ancestor; IEA electronic annotation; IMP mutant phenotype; ISO sequence orthology; ISS sequence or structural similarity

Genes annotated directly (13):
- Ak1 (adenylate kinase 1): involved in, ISO
- Aoc3 (amine oxidase, copper containing 3): involved in, ISO
- Braf (B-Raf proto-oncogene, serine/threonine kinase): involved in, IEA; ISO
- C2cd5 (C2 calcium-dependent domain containing 5): involved in, IMP PMID:21907143; IBA
- C3 (complement component 3): involved in, ISS; IEA; ISO
- Clip3 (CAP-GLY domain containing linker protein 3): involved in, IMP PMID:19139280
- Gh (growth hormone): acts upstream of or within, ISO
- Gip (gastric inhibitory polypeptide): involved in, ISO
- Met (met proto-oncogene, receptor tyrosine kinase): acts upstream of or within, IMP (positively regulates D-glucose transmembrane transport) PMID:16049329
- Nr4a3 (nuclear receptor subfamily 4, group A, member 3): involved in, ISS; IEA; ISO
- Ptprm (protein tyrosine phosphatase receptor type M): involved in, IEA; ISO
- Smim43 (small integral membrane protein 43): involved in, IMP PMID:35810171
- Zdhhc7 (zinc finger, DHHC domain containing 7): involved in, IEA; ISO

Further genes annotated to more specific terms (45):
- Ins2 (insulin II)
- C1qtnf2 (C1q and tumor necrosis factor related protein 2)
- C1qtnf12 (C1q and tumor necrosis factor related 12)
- Fgf15 (fibroblast growth factor 15)
- Irs1 (insulin receptor substrate 1)
- Crebl2 (cAMP responsive element binding protein-like 2)
- Mapk14 (mitogen-activated protein kinase 14)
- Insr (insulin receptor)
- Pou4f2 (POU domain, class 4, transcription factor 2)
- Sorbs1 (sorbin and SH3 domain containing 1)
- Appl1 (adaptor protein, phosphotyrosine interaction, PH domain and leucine zipper containing 1)
- Mef2a (myocyte enhancer factor 2A)
- Gpc3 (glypican 3)
- Capn10 (calpain 10)
- Adipor2 (adiponectin receptor 2)
- Adipoq (adiponectin, C1Q and collagen domain containing)
- Fgf21 (fibroblast growth factor 21)
- Erbb4 (erb-b2 receptor tyrosine kinase 4)
- Akt2 (Akt serine/threonine kinase 2)
- Klf15 (Kruppel-like transcription factor 15)
- Prkcd (protein kinase C, delta)
- Itlnb (intelectin b)
- Akt1 (Akt serine/threonine kinase 1)
- Mfn2 (mitofusin 2)
- Igf1 (insulin-like growth factor 1)
- Erfe (erythroferrone)
- Rnasel (ribonuclease L (2', 5'-oligoisoadenylate synthetase-dependent))
- Oga (O-GlcNAcase)
- Opn3 (opsin 3)
- Rap1a (Rap1a member of RAS oncogene family)
- Ptpn11 (protein tyrosine phosphatase, non-receptor type 11)
- Tert (telomerase reverse transcriptase)
- Pth (parathyroid hormone)
- Osbpl8 (oxysterol binding protein-like 8)
- Nfe2l2 (nuclear factor, erythroid derived 2, like 2)
- Prkci (protein kinase C, iota)
- Rhoq (ras homolog family member Q)
- Slc1a2 (solute carrier family 1 (glial high affinity glutamate transporter), member 2)
- Ocln (occludin)
- Itln1 (intelectin 1 (galactofuranose binding))
- Ins1 (insulin I)
- Erbb3 (erb-b2 receptor tyrosine kinase 3)
- Rasa1 (RAS p21 protein activator 1)
- Irs2 (insulin receptor substrate 2)
- Repin1 (replication initiator 1)

GO term: positive regulation of D-glucose transmembrane transport
Any process that increases the frequency, rate or extent of glucose transport across a membrane. Glucose transport is the directed movement of the hexose monosaccharide glucose into, out of or within a cell, or between cells, by means of some agent such as a transporter or pore.
Identifier: GO:0010828
Synonyms: positive regulation of glucose transmembrane transport
Parent terms: is a regulation of D-glucose transmembrane transport; is a positive regulation of transmembrane transport
Regulates: positively regulates D-glucose transmembrane transport
Child terms with annotated genes: positive regulation of D-glucose import across plasma membrane (46)
